Set: Adult Desmoplastic Small Round Cell Tumor
Species: Homo sapiens
Database: Harmonizome dataset DisGeNET Gene-Disease Associations
Link: https://www.disgenet.org/browser/0/1/0/C1332199
Set type: disease
Association: gene-disease associations curated from genetic association studies
Measurement: genetic association by data aggregation from genome-wide association and other genetic association studies

Genes (31):
- BCOR (BCL6 corepressor)
- CCNB3 (cyclin B3)
- CD6 (CD6 molecule)
- CIC (capicua transcriptional repressor)
- DES (desmin)
- DUX4 (double homeobox 4)
- ERG (ETS transcription factor ERG)
- ETV1 (ETS variant transcription factor 1)
- ETV4 (ETS variant transcription factor 4)
- EWSR1 (EWS RNA binding protein 1)
- FLI1 (Fli-1 proto-oncogene, ETS transcription factor)
- FOXO1 (forkhead box O1)
- FUS (FUS DNA/RNA binding protein)
- IGF1R (insulin like growth factor 1 receptor)
- MUC16 (mucin 16, cell surface associated)
- NES (nestin)
- NFATC2 (nuclear factor of activated T cells 2)
- NKX2-2 (NK2 homeobox 2)
- PATZ1 (POZ/BTB and AT hook containing zinc finger 1)
- PAX3 (paired box 3)
- PAX7 (paired box 7)
- PDGFA (platelet derived growth factor subunit A)
- SLC29A4 (solute carrier family 29 member 4)
- SMARCB1 (SWI/SNF related BAF chromatin remodeling complex subunit B1)
- SS18 (SS18 subunit of BAF chromatin remodeling complex)
- SSX1 (SSX family member 1)
- SSX2 (SSX family member 2)
- SSX2B (SSX family member 2B)
- SYT1 (synaptotagmin 1)
- TSPAN7 (tetraspanin 7)
- WT1 (WT1 transcription factor)
